Organism: Danio rerio
Source: Alliance of Genome Resources disease annotations
Evidence codes: IEA electronic annotation

Associated genes (1):
- mybpc1 (myosin binding protein C1): implicated via orthology, IEA based on MYBPC1 (Hsa)

Disease: distal arthrogryposis type 1B
A distal arthrogryposis type 1 that has material basis in heterozygous mutation in the MYBPC1 gene on chromosome 12q23.2.
Identifier: DOID:0111598
Synonyms: DA1B
Parent terms: is a autosomal dominant disease; is a distal arthrogryposis type 1
